Myxofibrosarcoma
Homo sapiens, Harmonizome dataset DISEASES Text-mining Gene-Disease Association Evidence Scores 2025

Set type: disease
Association: gene-disease associations from automated text-mining of biomedical literature
Measurement: association by text-mining

Genes (247):
CREB3L2, CREB3L1, MUC4, FUS, EWSR1, CD34, MDM2, CD99L2, CD99, SSX2, TLE1, CDK4, CALD1, STAT6, ITGA10, NAB2, MYOG, KIT, SSX1, SOX10, SMARCB1, TP53, CD68, PDGFRA, MYOD1,
NF1, CD109, VGLL3, ANO1, NCOA2, CDKN2A, SS18, ATRX, CCNB3, CD274, NR4A3, ASS1, PAX3, TFE3, HMGA2, CTAG1B, PECAM1, ALK, SATB2, NTRK3, WWTR1, CTNNB1, PDGFB, FRS2, USP6,
CAMTA1, PRDM10, CREB3L4, YAP1, ZC3H7B, FOXO1, TSPAN31, BCL2, WT1, RICTOR, SKP2, PIK3CA, ASPSCR1, CALB2, GNAS, PAX7, MTOR, AMACR, HEATR3, ETV6, PDGFRB, PLAG1, COL1A1, CREB3L3, MAGEA4,
GID4, EGFR, TFCP2, CTLA4, CDKN2B, CD8A, CD163, NKX2-2, VGLL2, AKT1, PTEN, YEATS4, DUX4, PHF1, CCND1, BRAF, PDCD1, NTRK1, IRF2BP2, CD248, KDR, MYC, PPP1R36, PATZ1, ERBB2,
CDK6, SUZ12, ZNF780A, CLDN7, HEY1, PIK3CG, TIMCC, PIK3CB, PRAME, SSX4B, USP31, PIK3CD, CCDC184, KMT2A, SSX2B, SSX4, DCBLD2, IGF1R, LAG3, MEAF6, NFATC2, CLDN1, PSME1, ENO2, HAVCR2,
KRAS, TGFB1, TERT, MAGEA3, H3-3B, ZNF286A, MTAP, PXDN, NCAM1, ADGRG2, CSF1R, PXDNL, ETV1, ATF1, RET, SIRAL1, NPM3, PTPRB, CD4, NUTM2B, CD47, ZNF444, MME, PTPRC, ROS1,
CHSY1, KRT5, IDO1, SYP, SNRPG, NRAS, SIRPA, H3C12, ETV4, DBF4B, GFAP, JAZF1, CREB1, TNFRSF8, SMARCA4, LMNA, EZH2, H3C13, PGM1, H3-4, H3-5, PARP1, PRELP, FOSB, KMT2D,
CREB3, RANBP2, LRRC15, TGFBR3, ATM, MITF, YWHAE, AXL, SLC1A6, RSF1, ZNF558, CCNE1, ZNF395, ACTB, NF2, CREM, NUTM1, ESR1, KRT7, CNTNAP3B, EP400, TSC2, HDLBP, PCDH9, MDM4,
CHMP2B, FOS, EZR, FGFR3, COL6A3, CD44, HIF1A, FOXP3, FGFR1, PAX8, PGR, SLC2A1, RRBP1, VWC2, VIM, IDH1, CDX1, JUN, HLA-A, TP63, MBTPS1, HDAC9, GLI1, RB1, CKS1B,
IFNG, CD276, FLT1, CD24, IDH2, PRKAR1A, CLTC, TOM1L2, BRCA2, OGA, STAT3, HMMR, IGF2, CEBPA, MET, GAPDH, ERG, MCM4, MYOCD, RCBTB1, DAXX, POTEF
